Organism: Macaca mulatta
Source: Gene Ontology annotations
Aspect: molecular function
Evidence codes: IEA electronic annotation

Genes annotated directly (1):
- SLC7A11 (solute carrier family 7 member 11): enables, IEA

GO term: L-kynurenine transmembrane transporter activity
Enables the transfer of L-kynurenine from one side of a membrane to the other.
Identifier: GO:0140926
Parent terms: is a L-amino acid transmembrane transporter activity
